Organism: Arabidopsis thaliana
Source: Gene Ontology annotations
Aspect: biological process
Evidence codes: IBA biological aspect of ancestor; IEA electronic annotation; IMP mutant phenotype

Genes annotated directly (3):
- AT1G63110 (GPI transamidase subunit PIG-U): involved in, IEA; IBA
- AT5G14850 (Alg9-like mannosyltransferase family): involved in, IMP PMID:24963069
- AT5G19130 (GPI transamidase component family protein / Gaa1-like family protein): involved in, IBA

Genes annotated directly: involved in, IEA (4):
AT3G07180 AT3G07140 AT1G12730 AT1G08750

GO term: attachment of GPI anchor to protein
A transamidation reaction that results in the cleavage of the polypeptide chain and the concomitant transfer of the GPI anchor to the newly formed carboxy-terminal amino acid of the anchored protein. The cleaved C-terminal contains the C-terminal GPI signal sequence of the newly synthesized polypeptide chain.
Identifier: GO:0016255
Parent terms: is a protein maturation; part of GPI anchored protein biosynthesis
